Organism: Homo sapiens
Source: Enrichr library Rummagene kinases
Set type: gene sets mined from supplementary tables of open-access papers
Resource: https://rummagene.com/

Genes (68):
- ACSL3 (acyl-CoA synthetase long chain family member 3)
- ANPEP (alanyl aminopeptidase, membrane)
- AP3S2 (adaptor related protein complex 3 subunit sigma 2)
- ATP6V1F (ATPase H+ transporting V1 subunit F)
- BMP8A (bone morphogenetic protein 8a)
- BMP8B (bone morphogenetic protein 8b)
- CACNA1C (calcium voltage-gated channel subunit alpha1 C)
- CALR (calreticulin)
- CASP8 (caspase 8)
- CDC25C (cell division cycle 25C)
- CHMP4B (charged multivesicular body protein 4B)
- CHMP4BP1 (charged multivesicular body protein 4B pseudogene 1)
- CLDN5 (claudin 5)
- CTNNB1 (catenin beta 1)
- CXCL11 (C-X-C motif chemokine ligand 11)
- CYC1 (cytochrome c1)
- CYCS (cytochrome c, somatic)
- EPHB1 (EPH receptor B1)
- FGF13 (fibroblast growth factor 13)
- GPD2 (glycerol-3-phosphate dehydrogenase 2)
- HLA-DRB1 (major histocompatibility complex, class II, DR beta 1)
- HLA-DRB3 (major histocompatibility complex, class II, DR beta 3)
- HLA-DRB4 (major histocompatibility complex, class II, DR beta 4)
- HLA-DRB5 (major histocompatibility complex, class II, DR beta 5)
- HUWE1 (HECT, UBA and WWE domain containing E3 ubiquitin protein ligase 1)
- IFNA1 (interferon alpha 1)
- IFNA10 (interferon alpha 10)
- IFNA13 (interferon alpha 13)
- IFNA14 (interferon alpha 14)
- IFNA16 (interferon alpha 16)
- IFNA17 (interferon alpha 17)
- IFNA2 (interferon alpha 2)
- IFNA21 (interferon alpha 21)
- IFNA4 (interferon alpha 4)
- IFNA5 (interferon alpha 5)
- IFNA6 (interferon alpha 6)
- IFNA7 (interferon alpha 7)
- IFNA8 (interferon alpha 8)
- IL12A (interleukin 12A)
- INS (insulin)
- ITGA1 (integrin subunit alpha 1)
- ITGB8 (integrin subunit beta 8)
- LAT (linker for activation of T cells)
- LYN (LYN proto-oncogene, Src family tyrosine kinase)
- MAP2K1 (mitogen-activated protein kinase kinase 1)
- MAPK11 (mitogen-activated protein kinase 11)
- MAPK13 (mitogen-activated protein kinase 13)
- NFATC1 (nuclear factor of activated T cells 1)
- NOX1 (NADPH oxidase 1)
- NUDT9 (nudix hydrolase 9)
- OR13C8 (olfactory receptor family 13 subfamily C member 8)
- PIK3CB (phosphatidylinositol-4,5-bisphosphate 3-kinase catalytic subunit beta)
- PPP1CC (protein phosphatase 1 catalytic subunit gamma)
- PRPF38A (pre-mRNA processing factor 38A)
- PTPRC (protein tyrosine phosphatase receptor type C)
- RB1 (RB transcriptional corepressor 1)
- RPLP0 (ribosomal protein lateral stalk subunit P0)
- RPLP0P6 (ribosomal protein lateral stalk subunit P0 pseudogene 6)
- RRM2 (ribonucleotide reductase regulatory subunit M2)
- SDC2 (syndecan 2)
- SRC (SRC proto-oncogene, non-receptor tyrosine kinase)
- TGFBR2 (transforming growth factor beta receptor 2)
- TGM2 (transglutaminase 2)
- TP53 (tumor protein p53)
- TSPO (translocator protein)
- UBB (ubiquitin B)
- WNT4 (Wnt family member 4)
- XCR1 (X-C motif chemokine receptor 1)

Gene set: PMC10119310-41598 2023 33059 MOESM4 ESM.xlsx-KEGG-geneset-MAPK8 MAPK8
Study: PMC10119310
